Relations of Homo sapiens CRLS1 in curated interaction databases, through Pathway Commons

CRLS1 interacts with F2RL1 (IntAct/BioGRID) [PMID 28298427]; FBXO15 (BioGRID) [PMID 24703837]; MCM6 (HPRD) [PMID 12771218]; MCM7 (HPRD) [PMID 12771218]; PINK1 (BioGRID) [PMID 24703837].